microRNA set: mir-192
Organism: Rattus norvegicus
Source: miEAA, miRBase Family precursor

microRNAs (2):
- rno-mir-192
- rno-mir-215
